GO term: positive regulation of interleukin-23 production
Species: Sus scrofa
Database: Gene Ontology annotations
Description: Any process that activates or increases the frequency, rate, or extent of interleukin-23 production.
Identifier: GO:0032747
Synonyms: positive regulation of IL-23 production; up regulation of interleukin-23 production; up-regulation of interleukin-23 production; upregulation of interleukin-23 production
Parent terms: is a positive regulation of cytokine production; is a regulation of interleukin-23 production
Regulates: positively regulates interleukin-23 production
Aspect: biological process
Evidence codes: IEA electronic annotation

Genes annotated directly: involved in, IEA (5):
- IFNG (interferon gamma)
- MYD88 (MYD88 innate immune signal transduction adaptor)
- PLCG2 (phospholipase C gamma 2)
- IL17RA (interleukin 17 receptor A)
- CSF2 (colony stimulating factor 2)
